Structure: SAAVL
Species: Caenorhabditis elegans
Database: WormBase anatomy annotations
Description: Ring interneuron, anteriorly projecting process that runs sublaterally
Identifier: WBbt:0005003
Parent terms: is a lateral ganglion left neuron; is a SAA; is a head neuron

Genes expressed here (28):
- acc-1 (Acetylcholine-gated chloride channel subunit acc-1;Ligand-gated ion channel 50): WBPaper00049020 | enriched, WBPaper00065841
- acc-2 (Acetylcholine-gated chloride channel subunit acc-2): uncertain, WBPaper00060815
- acr-15 (Acetylcholine receptor subunit alpha-type acr-15): WBPaper00028761
- ceh-89 (Homeodomain-only protein): WBPaper00060123 | enriched, WBPaper00065841
- ceh-9 (Homeobox protein ceh-9): WBPaper00060123; WBPaper00060815 | enriched, WBPaper00065841
- flp-12 (FMRF-Like Peptide): WBPaper00024197 | enriched, WBPaper00065841
- flp-7 (TPMQRSSMVRF-amide 2): WBPaper00024197; WBPaper00060815 | enriched, WBPaper00065841
- glr-4 (GLutamate Receptor family (AMPA)): WBPaper00004567; WBPaper00060815 | enriched, WBPaper00065841
- gpa-11 (Guanine nucleotide-binding protein alpha-11 subunit): uncertain, WBPaper00060815
- grk-2 (G protein-coupled receptor kinase 2): WBPaper00053144
- knl-1 (Outer kinetochore KNL1 complex subunit knl-1): WBPaper00066835
- lad-2 (Ig-like domain-containing protein;Neuroglian): WBPaper00031430; WBPaper00060815 | enriched, WBPaper00065841
- lgc-52 (Ligand-gated ion channel 50): WBPaper00061787 | enriched, WBPaper00065841
- lim-4 (LIM/homeobox protein lim-4): WBPaper00003593; WBPaper00060123; WBPaper00060815 | enriched, WBPaper00065841
- lin-41 (Protein lin-41): WBPaper00061922
- ndc-80 (Kinetochore protein ndc-80): WBPaper00066835
- nlp-49 (Neuropeptide-Like Protein): WBPaper00055247 | enriched, WBPaper00065841
- pdf-1 (Pigment dispersing factor homolog pdf-1): WBPaper00041718; WBPaper00060815 | enriched, WBPaper00065841
- rig-5 (Ig-like domain-containing protein): WBPaper00033047 | enriched, WBPaper00065841
- rig-6 (Contactin rig-6): WBPaper00033047 | enriched, WBPaper00065841
- sox-3 (Transcription factor sox-3): WBPaper00047042 | enriched, WBPaper00065841
- srx-113 (7TM GPCR serpentine receptor class x (Srx) domain-containing protein): uncertain, WBPaper00060815
- srx-3 (7TM GPCR serpentine receptor class x (Srx) domain-containing protein): WBPaper00053510
- syg-1 (Ig-like domain-containing protein;Synaptogenesis protein syg-1): uncertain, WBPaper00033047
- unc-17 (Vesicular acetylcholine transporter unc-17): WBPaper00049020
- unc-42 (Homeobox protein unc-42): WBPaper00003555; WBPaper00060123; WBPaper00060815; 1 more | enriched, WBPaper00065841
- unc-8 (Degenerin unc-8): WBPaper00060815 | enriched, WBPaper00065841
- zfh-2 (Zinc Finger and Homeobox;Zinc finger homeobox protein 4;Zinc finger protein): WBPaper00060123 | enriched, WBPaper00065841

Genes expressed here: WBPaper00060123 (14):
ceh-44, ceh-88, ceh-74, ceh-41, ceh-39, vab-3, ceh-58, ceh-30, ceh-38, ceh-48, ceh-18, ceh-21, ceh-100, ceh-82

Genes expressed here: WBPaper00060815 (4):
srh-15, gcy-2, acr-2, C15C8.4

Genes expressed here: enriched, WBPaper00065841 (182):
acc-4, ace-3, agr-1, AH9.6, apt-9, arrd-6, asic-1, C24D10.49, C26G2.2, C33H5.16, C38C3.6, C48E7.6, C50H11.13, cah-5, ceh-24, cest-19, cfz-2, chst-1, cpin-1, cpna-5, del-1, dnj-4, dop-4, efn-2, efn-4,
egl-36, exp-2, F08G5.19, F08G5.3, F09B9.5, F16C3.1, F19C6.3, F20B6.4, F36G3.3, F46B6.2, F46C5.2, F46C8.3, F49E10.4, F53F8.6, F59A7.14, F59B8.1, fbxa-125, flp-19, flp-2, frpr-11, frpr-18, gap-1, gar-1, gar-2, gbb-2,
gcy-34, glb-11, glb-20, glb-4, glb-7, glc-2, glr-5, gopc-1, H04M03.12, H39E23.2, H43I07.4, hch-1, him-6, hot-8, hsp-70, igcm-4, iglr-1, irk-3, K01A6.6, K02A2.5, K07C11.7, K07D4.4, kvs-1, kvs-2, lgc-42,
lgc-47, lin-2, lron-14, lron-15, lron-5, lron-6, lron-9, M02E1.4, M03E7.1, maf-1, marc-5, mec-1, mec-9, mgl-2, mom-5, msa-1, mtcl-1, neto-1, nhr-158, nlp-50, nlp-64, nlp-9, nrx-1, nssp-11, nssp-15,
nssp-23, nssp-33, nssp-40, nssp-52, nssp-58, nssp-77, pde-1, pgp-8, pll-1, R12B2.8, R13H4.6, rbf-1, rhgf-1, rpy-1, ser-4, sng-1, snt-7, sod-4, sol-1, sol-2, somi-1, srab-7, srdf-2.2, sre-4, srlf-7,
srsy-2, srt-49, sru-26, stg-1, sto-2, sup-9, T01B10.5, T01C1.4, T12D8.9, T15B12.1, T26C5.2, T27A10.2, tag-68, tkr-3, tmc-1, trp-2, try-4, tsp-20, tsp-7, twk-13, twk-29, twk-35, twk-43, twk-48, twk-49,
ugt-50, unc-3, unc-49, unc-75, unc-77, vab-19, W05E10.2, W05F2.8, Y18H1A.18, Y22D7AR.12, Y39A3B.1, Y41E3.465, Y47A7.2, Y51F10.4, Y52B11A.4, Y53F4B.12, Y53F4B.51, Y57G11B.4, Y67H2A.9, Y73B6BL.270, Y73E7A.3, zag-1, ZC155.2, ZC178.2, ZC487.1,
ZC487.2, ZK1055.2, ZK1067.4, ZK1307.7, ZK265.7, ZK353.10, zyx-1
